Organism: Homo sapiens
Source: Human Phenotype Ontology gene annotations

Genes with this phenotype in their diseases (2):
- CSF2RA (colony stimulating factor 2 receptor subunit alpha): Hereditary pulmonary alveolar proteinosis (ORPHA:264675, occasional)
- CSF2RB (colony stimulating factor 2 receptor subunit beta): Hereditary pulmonary alveolar proteinosis (ORPHA:264675, occasional)

Phenotype: Elevated circulating CEA concentration
The concentration of CEA (carcinoembryonic antigen) in the blood circulation is above the upper limit of normal.
Identifier: HP:0031029
Synonyms: Elevated carcinoembryonic antigen level; Increased plasma CEA
Parent terms: is a Abnormal circulating protein concentration
